Kinase: ALPK1 (alpha kinase 1)
Species: Homo sapiens
Database: KEA3, GTEx.coexp library
Content: genes co-expressed with the kinase across GTEx samples

Co-expressed genes (300):
ADAM8, ADGRE2, ADGRG3, AGTRAP, ALOX5, ALOX5AP, ALPL, AOAH-IT1, AP5B1, APBB1IP, APOBEC3A, APOBR, AQP9, ARHGAP15, ARHGAP25, ARHGAP30, ARHGAP9, ARHGDIB, ARL11, ARPC1B, ARPC4, ARPC5, ARRB2, B9D2, BIN2,
BIN3, BMX, BST1, C14orf93, C16orf54, C19orf38, C1orf162, C3orf62, C3orf86P, C5AR2, CAP1, CARD8-AS1, CASP1, CASP4, CASP8, CCR1, CCR2, CD300LF, CD33, CD53, CDC42SE1, CEACAM21, CEACAM4, CFP, CGAS,
CIDEB, CKLF, CLEC4A, CLEC4D, CLEC4E, CLEC7A, CLIC1, CMTM6, CPPED1, CR1, CRLF3, CSF2RA, CSF2RB, CSF3R, CTBS, CXCR1, CXCR2, CXorf38, CYB5R4, CYBC1, CYP1B1-AS1, CYTH4, DDX60L, DHRS13, DOK1,
DOK3, DPEP2, EMB, EVI2B, FAM157A, FCER1G, FCGR1BP, FCGR2A, FERMT3, FFAR2, FGD3, FGR, FKBP15, FLOT2, FPR1, FPR2, FRAT1, FRAT2, FUT7, FYB1, GAPT, GCA, GIMAP2, GLT1D1, GMFG,
GMIP, GPR132, GPR141, GPR65, GPSM3, GRK6, H3-3A, HAUS4, HCG27, HCK, HCLS1, HK3, HLA-C, HRH2, ICAM3, IFITM2, IFNAR2, IFNGR2, IGFLR1, IGSF6, IL10RB, IL17RA, IL18R1, IL18RAP, IMPDH1,
IRAK3, IRAK4, IRF2, ITGAM, ITGAX, ITGB2, JAK3, JAML, KCNE1, KCNE3, KCNH7, KIAA0825, LAPTM5, LAT2, LCP1, LILRA1, LILRA2, LILRA5, LILRA6, LILRB2, LILRB3, LINC00243, LINC00528, LINC00937, LINC01270,
LINC01271, LINC01410, LINC02285, LINC02908, LITAF, LPAR2, LRRC25, LY96, LYN, MAPK14, MCTP2, MEFV, MILR1, MKNK1-AS1, MMP25, MNDA, MOB3A, MSL3, MSRB1, MX2, MXD3, MYD88, MYO1F, NADK, NAIP,
NCF1B, NCF1C, NCF2, NCF4, NCF4-AS1, NFAM1, NFE2, NFE4, NHSL2, NLRC4, NLRP12, NME8, NMI, NPL, NUMB, OSCAR, OSTF1, P2RY13, PEAK3, PELATON, PGS1, PHF21A, PIK3CD, PIK3CD-AS1, PIK3CG,
PIK3R5, PIRAT1, PLBD1, PLXNC1, PPM1M, PPP1R18, PROK2, PSMB8-AS1, PSTPIP1, PTAFR, PTPRC, PYCARD, PYGL, QTGAL, RAB27A, RAB43, RARA-AS1, RASGRP4, REM2, RGL4, RGS18, RGS19, RHOG, RIN3, RIPK3,
RIPOR2, RNASEL, RNF135, RNF149, RNF24, RP2, RPS6KA1, S100Z, S1PR4, SAMSN1, SECTM1, SELL, SELPLG, SHKBP1, SIGLEC14, SIGLEC5, SIGLEC7, SIGLEC9, SIRPB1, SIRPB2, SLA, SLC11A1, SLC12A9, SLC22A4, SLC9A8,
SMAP2, SNX20, SOWAHD, SP110, SPI1, SRGN, ST20, ST8SIA4, STK17B, STX11, SYK, TAS2R40, TASL, TBXAS1, THEMIS2, TIPE2, TLR1, TLR2, TLR4, TLR5, TLR6, TLR8, TMEM71, TNFRSF10C, TNFSF13B,
TNFSF8, TPK1, TREML2, TREML3P, TRIM21, TRIM25, TSEN34, TYROBP, UBR5-DT, UNC13D, USB1, USP15, VASP, VAV1, VIM-AS1, VMP1, VSIR, WAS, XPO6, YIPF1, ZBTB34, ZDHHC18, ZNF230, ZNF467, ZNF746
